Organism: Drosophila melanogaster
Source: Gene Ontology annotations
Aspect: molecular function
Evidence codes: IEA electronic annotation

Genes annotated directly: enables, IEA (4):
PIP4K, fab1, sktl, PIP5K59B

Further genes annotated to more specific terms (6):
Pi4KIIalpha, Pi3K59F, fwd, Pi3K92E, Pi3K68D, Pi4KIIIalpha

GO term: phosphatidylinositol kinase activity
Catalysis of the reaction: ATP + a phosphatidylinositol = ADP + a phosphatidylinositol phosphate.
Identifier: GO:0052742
Synonyms: 1-phosphatidylinositol kinase activity
Parent terms: is a lipid kinase activity; is a phosphotransferase activity, alcohol group as acceptor
Child terms with annotated genes: 1-phosphatidylinositol-3-phosphate 5-kinase activity (1); 1-phosphatidylinositol 4-kinase activity (3); 1-phosphatidylinositol-3-kinase activity (3); 1-phosphatidylinositol-4-phosphate 5-kinase activity (3); 1-phosphatidylinositol-5-phosphate 4-kinase activity (1); 1-phosphatidylinositol-4-phosphate 3-kinase activity (2); 1-phosphatidylinositol-4,5-bisphosphate 3-kinase activity (1); 1-phosphatidylinositol-5-kinase activity (1)
